Organism: Homo sapiens
Source: DSigDB
Evidence: text mining of abstracts

Genes named with it (1):
- CDT1 (chromatin licensing and DNA replication factor 1): PMID 22390261, 22120415, 21212936, 21392072, 21392072

Compound: Trospium
